Organism: Mus musculus
Source: miEAA, miRTarBase mature

microRNAs (11):
mmu-miR-466m-5p, mmu-miR-329-3p, mmu-miR-669m-5p, mmu-miR-881-3p, mmu-miR-466j, mmu-miR-693-5p, mmu-miR-466n-5p, mmu-miR-466i-3p, mmu-miR-362-3p, mmu-miR-742-3p, mmu-miR-466h-5p

microRNA set: Dzip3
